adenylate cyclase-inhibiting G protein-coupled acetylcholine receptor signaling pathway
Homo sapiens, Gene Ontology annotations

An adenylate cyclase-inhibiting G protein-coupled receptor signaling pathway initiated by acetylcholine binding to its receptor, and ending with the regulation of a downstream cellular process.

Identifier: GO:0007197
Synonyms: muscarinic acetylcholine receptor, adenylate cyclase inhibiting pathway; muscarinic acetylcholine receptor, adenylyl cyclase inhibiting pathway
Parent terms: is a adenylate cyclase-inhibiting G protein-coupled receptor signaling pathway; is a G protein-coupled acetylcholine receptor signaling pathway
Aspect: biological process
Evidence codes: IBA biological aspect of ancestor; IDA direct assay; ISS sequence or structural similarity; TAS traceable author statement

Genes annotated directly (3):
- CHRM2 (cholinergic receptor muscarinic 2): involved in, IDA PMID:36690613; IBA
- CHRM5 (cholinergic receptor muscarinic 5): involved in, TAS PMID:8663391; IBA
- OPRM1 (opioid receptor mu 1): involved in, ISS

Genes annotated directly: involved in, IBA (5):
- HRH4 (histamine receptor H4)
- CHRM1 (cholinergic receptor muscarinic 1)
- CHRM4 (cholinergic receptor muscarinic 4)
- HRH3 (histamine receptor H3)
- CHRM3 (cholinergic receptor muscarinic 3)
